Organism: Caenorhabditis elegans
Source: WormEnrichr library GO Cellular Component GeneRIF
Set type: genes linked to the term through PubMed papers that mention both

Genes (24):
- act-2 (Actin-2)
- C46G7.2 (uncharacterized protein)
- cas-1 (Adenylyl cyclase-associated protein;C-CAP/cofactor C-like domain-containing protein)
- cpna-1 (Copine family protein 1)
- csn-5 (COP9 signalosome complex subunit 5)
- dre-1 (F-box domain-containing protein;F-box protein dre-1)
- emr-1 (Emerin homolog 1)
- ina-1 (Integrin alpha ina-1)
- ketn-1 (Kettin homolog)
- lem-2 (LEM protein 2)
- mei-1 (Meiotic spindle formation protein mei-1)
- mel-26 (Protein maternal effect lethal 26;Protein roadkill)
- pfn-1 (Profilin-1)
- pxl-1 (Paxillin homolog 1)
- T03G6.3 (Ectonucleotide pyrophosphatase/phosphodiesterase family member 6)
- tmd-2 (Tropomodulin)
- unc-15 (Paramyosin)
- unc-45 (UNC-45/Cro1/She4 central domain-containing protein)
- unc-54 (Myosin-4)
- unc-60 (Actin-depolymerizing factor 2)
- unc-82 (Protein kinase domain-containing protein)
- unc-89 (Muscle M-line assembly protein unc-89)
- unc-96 (CRE-UNC-96 protein)
- unc-98 (Zinc finger protein unc-98)

Gene set: myofibril (GO:0030016)
